GO term: negative regulation of HRI-mediated signaling
Species: Bos taurus
Database: Gene Ontology annotations
Description: Any process that stops, prevents, or reduces the frequency, rate or extent of HRI-mediated signaling.
Identifier: GO:0141191
Parent terms: is a biological regulation
Aspect: biological process
Evidence codes: IEA electronic annotation; ISS sequence or structural similarity

Genes annotated directly (2):
- UBR4 (ubiquitin protein ligase E3 component n-recognin 4): involved in, IEA
- KCMF1 (potassium channel modulatory factor 1): involved in, IEA; ISS
